Compound: JMC-137
Species: Homo sapiens
Database: Probes & Drugs

Targets (4):
- VHL (von Hippel-Lindau tumor suppressor): cellular pActivity 5.55
- HDAC1 (histone deacetylase 1): cellular pActivity 5.55
- HDAC2 (histone deacetylase 2): cellular pActivity 6.1
- HDAC3 (histone deacetylase 3): cellular pActivity 6.52
